monocyte
Mus musculus, TISSUES (Jensen lab), knowledge channel; confidence from 1 to 5

A mononuclear phagocytic leukocyte, 13 to 25 mm in diameter, with an ovoid or kidney-shaped nucleus, containing lacy, linear chromatin and abundant gray-blue cytoplasm filled with fine reddish and azurophilic granules. Formed in the bone marrow from promonocytes, monocytes are transported to tissues such as the lung and liver, where they develop into macrophages.

Identifier: BTO:0000876
Parent terms: is a leukocyte; is a mononuclear phagocyte
Aspect: BrendaTissueOBO

Genes annotated directly (2):
- Apip (APAF1 interacting protein): confidence 4, UniProtKB-RC
- Il23a (interleukin 23, alpha subunit p19): confidence 4, UniProtKB-RC
